Pathway: methylglyoxal degradation I
Species: Homo sapiens
Database: Biocyc, Enrichment Map gene sets
Identifier: PWY-5386

Genes (2):
- GLO1 (glyoxalase I)
- HAGH (hydroxyacylglutathione hydrolase)
